# decreased common myeloid progenitor cell number

Organism: Mus musculus (genes given as human orthologs)
Source: Harmonizome dataset MPO Gene-Phenotype Associations
Set type: phenotype
Association: gene-phenotype associations from phenotyping studies of knockout mice
Measurement: association by various assays depending on phenotype

reduced number of progenitor cells committed to myeloid lineage, including the megakaryocyte and erythroid lineages (Mammalian Phenotype Ontology, MP_0008813)

Genes (37):
ADAR, ANK1, ARID3A, ATF4, BRCA2, BUB1B, CCR2, CEBPA, CREBBP, CXCL12, DKC1, ERCC1, FANCC, GATA2, HIP1, IFNB1, IL6ST, JAK2, KAT6A, KMT2A, KMT2E, LIF, MEIS1, MPL, MSI2,
MYB, MYC, PBX1, PCLAF, RAPGEF2, RASSF2, SLC20A1, SLX4, SOD1, SPI1, TAL1, TP53

Link: http://www.informatics.jax.org/searches/Phat.cgi?id=MP:0008813
